Organism: Homo sapiens
Source: miEAA, miRTarBase mature

microRNAs (1):
- hsa-miR-375-3p

microRNA set: DNAH11
